Relations of Homo sapiens STX1B in MSigDB transcription factor motif sets, through Pathway Commons

STX1B has its expression controlled by GATA1; GTF2A1; GTF2A2; PAX4; SF1.